Organism: Danio rerio
Source: FishEnrichr library GO Biological Process GeneRIF Predicted zscore
Set type: genes predicted for the term from their co-expression with genes already linked to it

Genes (65):
clcn2b, nphs1, tnfa, cd180, fgf1a, dnaaf11, pth4, pmaip1, aicda, sdc4, slc4a1b, avpr1ab, pdlim5a, mef2cb, tlr5a, gdnfa, ddit3, ifng1r, ldb2a, mmp13a.1, fosl2, msi2b, robo4, rab6a, jdp2b,
cyp21a2, il4, hsp90aa1.2, csf3a, smad7, tnfb, elovl5, sim1a, mthfd1a, pcdh15a, ly86, cc2d2a, nocta, mboat4, nr5a1a, asic1a, scube1, zic3, reep6, cxcl8a, twsg1a, pomk, abrab, draxina, wt1b,
tmem41b, cldn15lb, vegfd, mtf1, nr4a3, hsp70.3, mul2, zdhhc16a, egfra, ndr2, fosab, tgfb1a, egr1, il6, spred2b

Gene set: response to light stimulus (GO:0009416)
